Kinase: PIK3CG (phosphatidylinositol-4,5-bisphosphate 3-kinase catalytic subunit gamma)
Species: Homo sapiens
Database: KEA3, ARCHS4.coexp library
Content: genes co-expressed with the kinase across public RNA-seq samples

Co-expressed genes (300):
PSTPIP1, ITGA4, SLC6A6, PRKCD, RASSF3, PRAM1, TAP1, SRGN, P2RY13, TUBB1, LIMS1, ITGAX, EPB41, LIMD2, LRRC25, ICAM3, DOCK2, IL17RA, PTPRJ, CASP1, TNFRSF10C, PIK3R5, MBNL1, CARD8, NIBAN1,
RASGRP4, GNA13, ARAP1, IRF2, EVI2B, FCN1, TET2, ADGRE3, HCLS1, NFAM1, GIMAP8, LILRA1, GMFG, HLA-E, CD84, CYTIP, SNAP23, GCA, WDFY4, TLN1, ADGRE2, SORL1, SP110, CYBB, TBXAS1,
CCR2, AKAP13, PIK3AP1, ATP2A3, DAPP1, PARP8, TLR4, DOCK10, MOB3A, CXCR2P1, PTAFR, CIITA, MYO1F, PTK2B, THEMIS2, CCDC88C, RAC2, GRK2, LGALS9, ADGRE5, TRANK1, SMAP2, FGR, PROK2, TRIM38,
ACAP2, NCKAP1L, DOCK11, ARPC1B, TLR1, SASH3, IGSF6, APOBR, PLEKHA2, CORO1A, FLI1, TMEM140, WIPF1, DDX60L, NAIP, TLR6, SEMA4D, DPYD, CD226, MX2, CLEC12A, ELF1, VAV1, R3HDM4, HLA-A,
SLC12A6, EMB, MCL1, ACTR2, LYST, NCF2, SIGLEC5, ADAM8, SPI1, HLA-B, GLT1D1, ARHGEF6, RGS18, GRAP2, PIK3CD, RBL2, PTPRC, ADGRE1, B2M, NCF1C, LAPTM5, RPS6KA1, PTPN6, MNDA, FAM78A,
HCK, TXNIP, JAML, HK3, MEFV, RASAL3, TRIM22, TRIM58, ALOX5, NCF1B, PTPN18, RAB37, DOK3, PLXNC1, PPP1R18, ARRB2, FMNL1, GVINP1, KLF13, TNFRSF1B, RCSD1, AOAH, TAGAP, STK10, VASP,
STAT5B, LSP1, NCOA4, LRRK2, NBEAL2, SAMD9L, SIRPB2, NLRC4, CMTM6, PRKCB, LILRA2, DENND1C, NCF4, SIRPB1, PADI4, MSN, ITGB2, STAT6, LILRB3, FGD3, SPN, CSK, SIPA1, PLEKHO1, P2RX1,
ARHGAP4, MOB1A, CHST11, GMIP, USP15, ARHGAP30, CCR1, DENND3, PLCB2, SAMHD1, SKAP2, RELT, LCP1, PREX1, CR1, STK17B, IL6R, BTK, UNC13D, CCDC88B, CYTH4, ETS1, SIGLEC14, CCND3, ITGAL,
VNN2, RNF149, DOCK8, ADCY7, SSH2, AKNA, CPPED1, BTN3A1, SELL, STK4, LY75, LST1, KCNE3, ARHGDIB, MAP3K1, ATM, EFHD2, CFP, APAF1, XPO6, NIN, ARHGAP9, TGFB1, TMEM154, FYB1,
MAP3K5, MAX, IL16, FPR2, MAP3K3, RIN3, FCGR2C, RASSF5, PTPRE, IRAG2, IL10RA, CTSS, ATG16L2, RASSF2, CD37, ITGAM, GRK6, SYK, TLR8, MPP1, MYO9B, APBB1IP, MPEG1, CXCR2, RGS10,
FGL2, NLRC5, NLRC3, LYN, CASP8, FERMT3, MXD1, TMC8, OSTF1, CLEC7A, CSF2RB, WAS, HACD4, RNF166, RIPOR2, GPSM3, DOK2, MCTP2, IKZF1, CD53, LCP2, RASGRP2, RASA3, JAK2, CD48,
PLEK, PSD4, ATP11B, ADIPOR1, STX11, PCGF5, IRAK3, CYTH1, F13A1, ARHGAP45, ARHGEF1, INPP5D, STXBP2, PTGS1, MYO1G, ELF4, CFLAR, ARHGAP25, CARD11, CCDC69, SEPTIN6, PARVG, NRROS, KLHL6, SMCHD1
